# ZNF16 (zinc finger protein 16)

Organism: Homo sapiens
Source: ChEA3 tissue library, innate immunity
Content: genes co-expressed with the factor in samples of this tissue

Co-expressed genes (300):
EXOG, ACTG1P17, PSTK, GUSBP5, RP11-123C21.1, CCDC197, CATSPER3, AC008850.3, RP11-681N23.1, IL12RB2, SPOUT1, SNRPEP5, GZMH, MTPAP, AC098614.1, RP11-20L24.1, RP11-874G11.1, SLC5A8, RP11-480G7.2, IGHV3OR16-8, RPS20P4, MTND2P32, PHACTR2P1, RPL9P2, RP11-801G16.2,
RP4-566D2.1, RP11-304C12.4, RPL7P61, RP11-16L9.1, RP11-81H14.4, MTND5P26, RP11-815I9.5, AC010677.5, KRTDAP, MTND4P9, NF1P6, RP11-812E19.9, CYP4Z2P, SLC6A19, AK3P3, MSX2P1, TVP23BP1, COX6CP14, MTND1P32, RPL23AP92, RP5-967N21.7, RP11-428G5.4, RP11-73E17.3, MARK2P9, RPS4XP10,
OR1J1, BMS1P21, RP11-111F5.6, MTND2P2, ATP6V0E1P3, SPDYE14, OR2H4P, MTND4LP22, RP1-197J16.1, MTND4LP14, ACTRT1, TRAJ3, IGHV3-57, RP11-511B7.1, TRAJ4, AMELX, CTD-2323K18.2, IGHV3-71, BTBD6P1, KRT18P63, NF1P11, RPL17P26, RP11-90O23.1, OMP, AC073410.1,
MTND3P10, CH17-212P11.4, ZNF534, PRF1, OR2AG2, CD8B, NPRL2, MTCO3P43, SFRP5, AC064850.4, AF186192.5, ZNF69, MROH5, DHX35, ERVFRD-3, HMGN1P36, LAX1, MTCO2P2, PRSS40A, IGHV3-7, NUP42, TRGV1, SPRYD4, SERPINA5, RPS7P4,
IGFL3, ACAD10, RP11-101E5.7, OR1R1, PSMC1P9, SUV39H1, IGBP1P4, ZNF730, C1orf146, IGKV2-24, TRAJ22, DMAC2, RPL21P28, ZNF565, NUP85, MTND4P26, DDX28, ST13P2, RBFA, SERPINB5, TRAJ33, ZNF321P, IGHV3-64, C1orf87, EIF2D,
MTO1, CD96, BUB1B-PAK6, AP1M1, EOMES, ZNF257, ECEL1P2, ANAPC5, SAMM50, HASPIN, TRAJ42, CD3D, Z98941.1, UMPS, ZFAND4, ZNF169, TRAJ32, CTA-313A17.3, TRMT2B, PCBD2, CXADRP3, PEX2, FCRL5, HCG4, AL355480.3,
AC010287.1, RP11-809N15.3, RPS14P4, APOBEC3C, NPM1P30, PRR4, ZNF7, AGMAT, TMEM105, CYCSP52, MCPH1, ZSCAN25, ZNF174, MRPL48, ZNF34, LGALS14, MTCO1P25, FGFBP2, ACP1, RP11-744K17.8, HMGN2P17, EEF1E1, STXBP4, FTH1P22, NACA2,
UNC45B, RWDD2B, TRAV5, CD3G, USP9YP3, ZNF490, RP11-615J4.4, CTD-2623N2.3, AC105339.1, MYH8, SNX5P1, RAD51D, SFXN2, TMEM213, ANKRD44, INGX, FLJ42102, ANKS4B, CORO1A, GUSBP2, FLT3LG, RP11-400K9.1, RAD51C, MRPL50, BTBD18,
OR7E126P, OLIG3, RP11-630I5.1, CFAP107, TBCCD1, TMEM177, RP11-20I23.1, EXOSC1, CDH3, YWHABP2, EEF1AKMT1, ATG10, ART4, ZNF726, POLR3K, LSG1, THUMPD2, CDHR4, METTL25, NUP35, ZNF682, SDR42E1, FAM153B, ACER1, RP11-346I3.2,
ALKBH4, ASZ1, TCEANC, ANTXRL, SAR1B, CTC-232H10.1, MYO15A, EMC4, PAIP1P1, THOC5, RP11-169L17.3, WDR4, HMGB1P31, GOLGA8IP, RHBG, GTF2IP7, SFI1, ABHD1, TAMM41, NLE1, HNRNPA1P50, ZNF789, RP1-190J20.2, CHP1, COQ6,
MED15P9, INTS11, CNBP, TBXA2R, ANTXRLP1, RP13-198D9.4, DDX56, RP11-432B6.3, GPS1, UQCRC1, ZNHIT3, TRMT2A, RPP30, CDH12P2, RP11-111H13.1, TRIM27, AL353898.1, NPM1P17, DFFB, TIPIN, DCAF4L1, SLBP, RP11-505K9.4, PCDHGA6, ZNF850,
MCTS2, RABL3, WDR77, MTFMT, C1orf174, LRTOMT, RP5-1063M23.3, ZNF101, RP11-366M4.15, ZNF383, RDH13, CHAC2, KNSTRN, ZNF876P, LCAT, DTD2, KLRG1, ZNF736, RPS19P3, DAZAP2, SH2D6, ZNF552, EXOSC5, VTI1A, RP11-366M4.11
